Organism: Homo sapiens
Source: Harmonizome dataset GO Biological Process Annotations 2023
Set type: biological process
Association: gene-biological process associations from curated gene annotations
Measurement: association by literature curation

Genes (39):
ANK3 ANXA2 CHMP1A CHMP1B CHMP2A CHMP2B CHMP3 CHMP4A CHMP4C CHMP5 CHMP6 CHMP7 DMKN EMP2 IL1RAPL1 LRP4 NLGN1 NLGN2 NLGN3 NLGN4X NLGN4Y NRXN1 NRXN2 NSFL1C PTEN
PTPRD RFTN1 S100A10 SPAST SPTBN1 STX2 STX4 TLCD1 TLCD2 UBXN2A UBXN2B UGCG VPS4A VPS4B

Gene list: membrane assembly
The aggregation, arrangement and bonding together of a set of components to form a membrane. (Gene Ontology, GO_0071709)
Link: http://amigo.geneontology.org/amigo/term/GO_0071709
